Organism: Sus scrofa
Source: Gene Ontology annotations
Aspect: biological process
Evidence codes: IMP mutant phenotype

Genes annotated directly (2):
- KCNMA1 (potassium calcium-activated channel subfamily M alpha 1): involved in, IMP (occurs in vascular associated smooth muscle cell) PMID:25139746
- TRPV4 (transient receptor potential cation channel subfamily V member 4): involved in, IMP (occurs in vascular associated smooth muscle cell) PMID:25139746

GO term: positive regulation of membrane hyperpolarization
Any process that activates or increases the frequency, rate or extent of membrane hyperpolarization.
Identifier: GO:1902632
Synonyms: up regulation of membrane hyperpolarization; up-regulation of membrane hyperpolarization; upregulation of membrane hyperpolarization
Parent terms: is a positive regulation of biological process; is a regulation of membrane hyperpolarization
Regulates: positively regulates membrane hyperpolarization
